blood coagulation, fibrin clot formation
Xenopus tropicalis, Gene Ontology annotations

A protein activation cascade that contributes to blood coagulation and consists of the cascade of enzymatic reactions initiated by physical damage to the wall of a blood vessel, leading to the formation of a formation of a fibrin clot at the site of the injury. The process also includes numerous positive and negative regulatory events.

Identifier: GO:0072378
Parent terms: is a protein activation cascade; part of blood coagulation
Child terms with annotated genes: blood coagulation, common pathway (5)
Aspect: biological process
Evidence codes: IBA biological aspect of ancestor

Genes annotated directly (1):
- f13a1 (coagulation factor XIII, A1 polypeptide): involved in, IBA

Further genes annotated to more specific terms (5):
fga fgb fgg fgl1a fgl1b
